Organism: Xenopus tropicalis
Source: Gene Ontology annotations
Aspect: cellular component
Evidence codes: IBA biological aspect of ancestor

Genes annotated directly (1):
- rad18 (RAD18, E3 ubiquitin protein ligase): part of, IBA

GO term: Rad6-Rad18 complex
A ubiquitin ligase complex found to be involved in post-replicative bypass of UV-damaged DNA and UV mutagenesis. In S. cerevisiae, the complex contains the ubiquitin conjugating enzyme Rad6 and Rad18, a protein containing a RING finger motif and a nucleotide binding motif. The yeast Rad6-Rad18 heterodimer has ubiquitin conjugating activity, binds single-stranded DNA, and possesses single-stranded DNA-dependent ATPase activity.
Identifier: GO:0097505
Parent terms: is a ubiquitin ligase complex
